Transcription factor: PPR1 (Ppr1p)
Organism: Saccharomyces cerevisiae
Source: TFLink, small- and large-scale evidence

Targets (169):
ADD66, ADE1, AGE2, AIM17, ALD2, ALD5, AQR1, ARF3, ARG4, ARG80, ARL1, ASG1, ATG11, ATP11, ATP12, BER1, BOR1, BUB1, CAF130, CBT1, CDC73, CLC1, CRP1, CTF19, CTK3,
CUP9, CUZ1, CWC22, DBR1, DDR48, DIA1, DPL1, DSN1, ECL1, EDC2, ERJ5, ESF2, FCF1, FES1, FMP27, GCR1, GID8, GPX2, GRS2, GTR1, HIS3, HUL5, ICT1, IRC15, ISM1,
ISU2, KDX1, KIN3, KIN4, KTR4, LGE1, LSM3, MAK3, MCM1, MCM4, MDH2, MET14, MET16, MIC27, MPD1, MRF1, MRP8, MRPL38, MRPL4, MRPL8, MSC6, MSN4, MSS1, MTC1, MTD1,
MTF2, MTR10, NIT3, NNF2, NOP8, NRG1, OPY1, PCL1, PDR17, PET130, PEX14, PEX7, PFD1, PHB1, PHM6, PHO11, PHO12, PHO5, PPM2, PPR1, PPX1, PRB1, PRE5, PRE9, PRM4,
PRP21, PTC5, RAD23, RAX2, RCF2, RCN2, RCY1, REH1, RFC3, RIB4, RNH1, RNH202, ROT1, RPN10, RPN13, RPO41, RSB1, RSC58, RSM19, RTS3, SBA1, SBP1, SCP1, SEC17, SED5,
SET5, SFG1, SFM1, SHP1, SIC1, SLT2, SLU7, SMB1, SMI1, SNX3, SPL2, SPO20, SPP381, SRB4, SRN2, SRY1, SSO2, STB3, SWI1, TAF12, TAF8, TCM62, TDA8, TIP41, TMA46,
TMC1, TOP2, TOR2, TUB3, UFE1, UME6, URA1, URA3, URA4, VHS3, VPH2, VPS17, VPS27, VTI1, WHI2, YAP1, YCK1, YEL1, YLF2
